# medium-chain fatty acyl-CoA hydrolase activity

Organism: Macaca mulatta
Source: Gene Ontology annotations
Aspect: molecular function
Evidence codes: IEA electronic annotation

Catalysis of the reaction: a medium-chain fatty acyl-CoA + H2O = a medium-chain fatty acid + CoA + H+. A medium-chain fatty acid has an aliphatic tail containing 6 to 12 carbons.

Genes annotated directly (2):
- BAAT (bile acid-CoA:amino acid N-acyltransferase): enables, IEA
- ACOT8 (acyl-CoA thioesterase 8): enables, IEA

Identifier: GO:0052815
Parent terms: is a fatty acyl-CoA hydrolase activity
